# familial hemiplegic migraine 2

Organism: Mus musculus
Source: Rat Genome Database disease ontology annotations
Evidence codes: IAGP association of genotype and phenotype; ISO sequence orthology

A familial hemiplegic migraine that has material basis in heterozygous mutation in ATP1A2 on 1q23.2.

Genes annotated directly (1):
- Atp1a2 (ATPase, Na+/K+ transporting, alpha 2 polypeptide): IAGP from MouseDO; ISO from OMIM; ISO from ClinVar PMID:11439943; 1 more

Identifier: DOID:0111182
Synonyms: Familial Hemiplegic Migraine, Type 2; FHM2; MHP2
Parent terms: is a familial hemiplegic migraine
